Organism: Macaca mulatta
Source: Gene Ontology annotations
Aspect: molecular function
Evidence codes: IEA electronic annotation

Genes annotated directly (1):
- SLC7A6 (solute carrier family 7 member 6): enables, IEA

GO term: L-lysine:L-arginine antiporter activity
Enables the transfer of a solute or solutes from one side of a membrane to the other according to the reaction: L-lysine(out) + L-arginine(in) = L-lysine(in) + L-arginine(out).
Identifier: GO:0106439
Parent terms: is a L-lysine transmembrane transporter activity; is a antiporter activity; is a L-arginine transmembrane transporter activity
